# astrocyte

Organism: Danio rerio
Source: Alliance of Genome Resources curated wild-type expression
Aspect: zebrafish anatomy

A class of large neuroglial (macroglial) cells in the central nervous system - the largest and most numerous neuroglial cells in the brain and spinal cord. Astrocytes (from 'star' cells) are irregularly shaped with many long processes, including those with 'end feet' which form the glial (limiting) membrane and directly and indirectly contribute to the blood-brain barrier. They regulate the extracellular ionic and chemical environment, and 'reactive astrocytes' (along with microglia) respond to injury.

Genes expressed here (3):
- dnajc2 (DnaJ heat shock protein family (Hsp40) member C2): (Pharyngula:Prim-15, immunohistochemistry) PMID:18060804
- gfap (glial fibrillary acidic protein): (Pharyngula:Prim-15, RNA in situ) PMID:18060804; (Pharyngula:Prim-5, RNA in situ) PMID:40088134; 2 more
- rnf41 (ring finger protein 41): (Pharyngula:Prim-25, RNA in situ) PMID:21596016

Further genes annotated to more specific terms (35):
- rlbp1a (retinaldehyde binding protein 1a)
- hepacama (hepatic and glial cell adhesion molecule a)
- mdka (midkine a)
- prdm13 (PR domain containing 13)
- gjd2b (gap junction protein delta 2b)
- crb2a (crumbs cell polarity complex component 2a)
- vim (vimentin)
- gdf10b (growth differentiation factor 10b)
- ptf1a (pancreas associated transcription factor 1a)
- ush1c (Usher syndrome 1C)
- panx1b (pannexin 1b)
- vsx2 (visual system homeobox 2)
- pax6a (paired box 6a)
- serpine3 (serpin peptidase inhibitor, clade E (nexin, plasminogen activator inhibitor type 1), member 3)
- hspd1 (heat shock protein family D (Hsp60) member 1)
- neurog1 (neurogenin 1)
- grik2 (glutamate ionotropic receptor kainate type subunit 2)
- notch3 (notch receptor 3)
- glula (glutamate-ammonia ligase (glutamine synthase) a)
- gdf10a (growth differentiation factor 10a)
- mirlet7f (microRNA let7f)
- stil (STIL centriolar assembly protein)
- slc1a2b (solute carrier family 1 member 2b)
- hes1 (hes family bHLH transcription factor 1)
- cahz (carbonic anhydrase)
- opn9 (opsin 9)
- clrn1 (clarin 1)
- sox2 (SRY-box transcription factor 2)
- notch1b (notch receptor 1b)
- elovl2 (ELOVL fatty acid elongase 2)
- gjd2a
- rpe65c (retinoid isomerohydrolase RPE65 c)
- mmp2 (matrix metallopeptidase 2)
- tgfb3 (transforming growth factor, beta 3)
- notch1a (notch receptor 1a)

Identifier: ZFA:0009075
Synonyms: astrocytes
Parent terms: is a macroglial cell
Child terms with annotated genes: Muller cell (33); Bergmann glial cell (3)
